Carpenter syndrome
Homo sapiens, Alliance of Genome Resources disease annotations

An acrocephalosyndactylia characterized by craniosynostosis, acrocephaly, obesity, syndactyly and polydactyly.

Identifier: DOID:0060234
Synonyms: ACPS 2; ACPS II; acrocephalopolysyndactyly type 2; acrocephalopolysyndactyly type II
Parent terms: is a acrocephalosyndactylia; is a syndrome
Child terms with annotated genes: Carpenter syndrome 1 (1); Carpenter syndrome 2 (1)
Evidence codes: IEA electronic annotation

Associated genes (1):
- MEGF8 (multiple EGF like domains 8): implicated via orthology, IEA based on Megf8 (Mmu), megf8 (Dre)

Further genes annotated to more specific terms (1):
RAB23
